Organism: Homo sapiens
Source: TFLink, small- and large-scale evidence (part 2 of 5)

Targets, continued:
TBX21, TMEM200C, TRAF3IP2, VPS41, DCAF13, TUB, CNGA4, TLX2, IRAK2, RFXANK, ZNF544, TRUB2, NBPF11, VPS39, ANAPC1, CRKL, ZNF169, VPS50, SF3A2, AVL9, VSTM2A, DUOXA1, FHIP1B, TBP, HAPSTR1,
WDR31, TLE5, CBLC, CDC34, EMILIN1, PHF20L1, ZNF316, PGS1, KLHL20, ABI3, POMZP3, PRSS57, NDUFAF7, EHD3, TDRP, ZNF502, SHISA7, PYHIN1, HGD, RCC1, CDK9, UBE2G1, LIMA1, RSRC2, FEM1B,
LYL1, CC2D1A, BOC, ERCC2, SPATA2, GLCCI1, SMIM10L1, PTGES3, CCND1, UBQLN2, MLLT10, MTMR4, HR, XYLT2, LSS, ENDOU, PAIP2B, SLC25A39, IGLJ1, NHSL1, OXCT1, WSB1, FBLN5, MYBPC2, PEX39,
SNCAIP, DLL1, SLF1, RPS9, ICAM2, P4HA2, SCARF2, ANKRD12, C2orf15, GPRIN3, RBFA, ZEB2, LTBP1, SLC6A1, MDGA1, COMP, HID1, SLCO3A1, VPS25, FST, LIPT1, MTCL3, SDC3, SMARCA4, REP15,
HYAL3, BCAS3, PCP4, SPATS1, RBAK-RBAKDN, FCN2, DGKI, SAMSN1, OSTC, CSRNP3, AP2B1, MAP7D3, ZNF420, SHH, LXN, COX14, RBBP8, ALG5, ENOX1, GTF2A2, GSC, BORA, CTNNBL1, ARSB, PCDHGA6,
SARAF, RNF31, PCSK5, GATD3B, CCDC122, NMT1, ETNK1, HMGCS1, SEMA3G, STC1, NR2F1, SCRT1, TXNDC17, NEO1, IL40, ARPC4, CISD2, CTSF, SF3B4, WNT10B, TRDJ1, GLIS2, IRGQ, MIA, EEPD1,
MEIG1, KIF22, TAF1B, ZNF750, IP6K1, ZBTB25, CLEC18C, NDUFB11, GSG1L2, NKG7, CHRNG, GTF2IRD1, ACOT6, MYT1L, TMED3, ROR2, ZFYVE1, TMEM222, USHBP1, CIBAR1, GPR119, DTX4, ZW10, MCM5, DCAF15,
NUAK2, SLC49A4, SERBP1, ANXA2, MAP4, TYW1B, NFKBIB, USP2, LPIN3, TNXB, ASPDH, CPQ, DDX4, MPZL2, RAB6C, ASPNAT, UBE3B, CDK5RAP2, CNNM1, RFX4, UBE2K, ITGAV, ADM5, MTPAP, PACRGL,
MTMR8, ZNF670-ZNF695, MSR1, SMIM24, SLC39A13, CHKA, DGUOK, KRTAP19-5, L3MBTL1, JUN, RPL19, SLITRK1, MAP6, CCDC150, DHX30, TERF2IP, DTX3L, AFAP1L1, TXNDC9, SMAD5, CD72, KRT19, AJAP1, INHBA, H2AC14,
CCDC77, ALOX12B, ORC4, LCN6, MTR, GBP4, RPS28, MIER1, DERL2, CGREF1, ASB5, DPH6, FMC1, EMP1, PPP2R2D, DDX10, WFDC8, MTRES1, ATRAID, ZNF138, CXorf58, ALLC, THAP7, SDHAF4, ETV5,
FAM8A1, FECH, OTP, MFNG, ZPBP2, CLASP2, ADISSP, SAA1, TRAJ42, HPS4, SLC9A8, SEC23B, ZNF747, GADL1, ZNF474, C4orf50, TAFA4, LINC02898, PYGB, CETN3, CYP24A1, PNMA8B, HSPA5, MTA2, ATG13,
DENND1B, ZNF556, TENT2, OR6B2, HOXD9, RTEL1-TNFRSF6B, ZUP1, SLC26A2, GLOD4, CENPE, BACE1, SLC36A1, DTL, NEK11, ANXA8, MYOF, HIVEP1, MMP15, TMEM72, PHC2, PTK2, VPS13D, ANO2, PPIL4, VXN,
ASNS, PRIMA1, DNAJA2, AURKC, RAB15, B3GNT8, MND1, ZSCAN25, COXFA4L2, SPEG, SMARCC2, SETD5, TMEM105, C15orf61, LRRC15, PRKDC, LURAP1L, RPLP0, VOPP1, MUS81, MED21, RND2, WTAP, MORN4, MGST1,
NSMAF, PHOSPHO1, KCNK15, RRAS2, FGA, TMOD2, ESYT2, MIDEAS, RPS16, AGK, RBM47, ANKDD1A, CWC22, CD44, SCN7A, RBM15, PPP1R12A, REEP5, LMO3, HTR5A, SIMC1, GOLGA7, RETREG3, GPR107, GATM,
COL21A1, AREL1, GUCY1A2, RRP36, GLI1, SYCP1, ADAMTS18, SMARCD3, EID2B, RNF8, MATN1, PDXK, TGS1, PCYT2, ACTR3C, NPTXR, CRIPTO, UBN2, TEX9, SEMA6B, ANXA5, GSK3B, C16orf54, SLC32A1, UBXN7,
UCHL1, TFAP2A, HM13, UFSP1, GC, CCL3, GHSR, VEGFD, APOL2, LOXL2, CPA5, KLRG2, SDHC, SFT2D1, ADAMTS10, ZFP42, PPM1G, CD55, HTR3A, CSH2, KCNK5, SLC7A6, WDR93, DNAAF10, CD109,
KCNK6, REL, TSLIG3C, HDAC1, CMAS, ARIH2OS, SIPA1, FLVCR1, DPY19L4, SPTB, PCDHB14, TMEFF1, PHYHIPL, DNAI4, GRID1, SMPD1, VTCN1, PDE12, ZNF66, SCD, ZNF746, RARA, USP32, TFPI2, DUT,
DEMA1, B4GALT6, LRP10, ZBTB3, MORC3, PCDHAC2, ULK3, CHFR, SOCS2, FKBP15, SVOPL, UGT8, RPS14, ADIPOR2, NR2E1, THAP12, ELAVL4, RFTN2, TRIM66, SELENOH, PODN, TRAPPC1, RAB9B, COPS7A, ATAD1,
DHX32, NHERF4, MTCP1, CIAPIN1, DENND2C, MGP, GCNT3, SMIM17, PENK, ABHD13, ATP6V1E1, TPST1, PLCL2, SERINC4, GGT5, DBI, TMEM187, ZNF257, ZSWIM5, DHX9, ILKAP, GALE, HMGB2, PAQR8, SMARCA1,
AGPAT5, PEX16, NDNF, BTBD3, ANKRD33B, COX7A2, GJB2, IGFBP6, NCKAP1, AGMO, SELENON, ANKRD6, EFHC2, PREB, BTF3L4, ZNF410, COPS5, NAB1, PLEKHG5, CHAF1B, SLC17A3, ARPC5, EPAS1, UBFD1, FGFBP1,
NRROS, EPHB1, KLC2, GFM1, SRP19, RSPH1, MCFD2, C19orf48P, GJA1, NOP56, C1GALT1C1, FAM227A, RPL30, CPNE9, ABCD4, PRPF18, NXT1, COQ7, FCGR2A, SNRPA1, PYURF, CDC37L1, KPNA7, CLN6, LSM10,
MYDGF, CMTM1, KCNF1, PRICKLE3, ACTN2, ACSS3, BSCL2, MARCHF6, MRPL12, ZNF221, ERI1, CCDC170, S100A6, ABCC1, EPB42, ARHGEF39, SPRY1, PTGER2, DAW1, GM2A, SFRP1, PPP2CA, CDH15, NIT1, RGS7,
NANOS3, EML4, PEA15, RBFOX2, PPP1R9B, SH3GLB2, MS4A6A, TRMT10C, OLIG1, RUMY1, WNT3A, CARS1, TPO, NARF, ZNF23, MBOAT2, NANOG, TICRR, C1QL1, FAR2, ARFIP2, KLHL14, EBF1, STXBP5, PROC,
SLC67A1-AS, FANCB, MAP1B, SLC25A45, CA4, ITIH5, USP39, UBE2L5, PREX2, COL20A1, PEAK3, DCP1A, ZFAND2B, MBD3L1, SFTPC, OIP5, FCHSD2, GMPR, POFUT1, SYNJ2BP-COX16, CPXM2, TMEM218, SOS2, IGDCC4, PAX6,
LRRD1, SH3RF3, XG, MAK16, EPHA4, ZNF696, C8orf44, ZBBX, LEAP2, DGKA, NPAT, SERPINB9, PSMA1, DHRS11, POLR3F, CEBPD, LHFPL3, EID2, TRADD, ARHGAP15, UPP2, ZNF782, BAHD1, C19orf85, FGG,
CLYBL, POPDC1, BBOF1, ZNF491, TPGS1, SPECC1L, DBR1, PDCD6IP, KCNK1, HLA-A, RSAD2, KRT8, NFKBID, TP53BP1, CCDC47, PDLIM7, IYD, LAP3, RPS21, SEC31A, PTGDR2, TEX26, HRH2, BCL2L2, KCNJ9,
OGA, SUGCT, ST6GALNAC5, ATP6V1H, NIFK, SPDYC, BRME1, WDR53, HNRNPH1, OVOL3, KLHL2, GADD45A, NET1, C10orf71, RAB35, STRN3, POLD3, CLPSL2, MKNK1, PIGU, CLEC4E, OPRM1, EHF, RAB3IP, GGCT,
IMP3, RGPD8, TBXT, PC, NPB, RBM5, PARP12, KIF17, RUNDC3A, SULT1C2, SLC25A2, MATR3, MC5R, PSMD4, TMEM164, CLMP, MCAM, SLC16A4, SLC25A37, NAGK, BRCA2, PFKP, TTC21B, CPNE2, MSL2,
GPATCH3, ZNHIT1, COX7A1, SLC15A4, GPX3, ARPIN, DIRAS1, NDUFB8, RFC1, EVA1A, COL11A1, KIF3A, OTULIN, TAFAZZIN, PPM1D, BCL11A, RNF144A, ATP5ME, FAIM2, RFX3, NR1I2, ERAL1, IL6ST, COQ2, ENOPH1,
LCN12, CHID1, CA13, OIT3, RDH14, KLHL18, PRRT1B, TRIM22, LYPD8, ARFIP1, THSD4, SLC16A9, ADSS1, USP1, VEPH1, EGFR, PKNOX1, JAG2, PKM, HAUS5, IGLON5, EEF1D, CAPN15, DPEP2, SIGLEC15,
JADE1, SWT1, SYNGAP1, ANKRD30A, ZSCAN16, HYPK, PDE3B, PEX12, PIEZO1, CACNA1D, ATP6V0C, TRBJ2-4, EVX2, NBPF15, SESN1, KLHL5, TMEM167B, FRMPD2, FAM89A, KCNQ3, CFB, KIF27, GPR68, TMEM39B, FLT3LG,
PFKL, ING2, RAB13, NOP14, DPF2, N4BP1, C12orf60, MYOD1, ST6GAL2, KLHL3, NYAP1, BNIP3L, C1D, RAB4B, CEP350, PRSS50, UPK3B, RNF38, PLK1, MEIS1, PGF, SEC24B, LYPD5, JARID2, SYTL5,
HTR1A, NCKAP5L, COQ4, MELTF, SIPA1L3, SLC9D1, OBSL1, F2RL3, UBXN6, C5orf34, PRDM2, EMC6, BPIFB1, SPO11, TGFB2, SCAMP3, ADGRF3, PAAF1, SHLD1, COL5A3, PPARGC1B, ACTR2, LEPROT, BCL6B, TMEM86B,
DCAF17, TOMM7, GABRE, DUS3L, DLGAP2, HOXC9, NLRC3, SMARCA2, TRAJ61, COCH, TREML2, FAM234B, TROAP, YBEY, PAQR5, CDKL5, GTF2E1, MED30, FOXI2, HSBP1L1, C4B, PPID, PAWR, UQCRH, LZIC,
BMAL2, ARHGAP23, JUP, RFX7, PPM1H, BLOC1S2, MIGA2, UBAC1, NAPG, MORN5, YPEL3, SLC44A2, PDHA2, BRI3BP, CILK1, CYP51A1, PKIA, SLC26A5, HS3ST3B1, CADM2, NUDT16L1, GPRASP3, HYI, VWA5B2, RPL36AL,
BCL9L, DNAJB5, SDHAF2, MTMR14, HS6ST1, TEX53, ABR, SLC16A2, LRGUK, ETS2, MRPL11, BMP5, COXFA4L3, LEFTY2, GPX1, PIGH, PIAS1, RNF185, CKAP5, AIFM3, MTURN, SLX9, CCDC71, OXNAD1, PGBD1,
PBX4, SLC35G4, SSU72, MN1, CMSS1, TMEM191C, DCTN5, CTSS, DDX19A, EML3, HADHB, TTBK2, NPM2, THBS3, FBXL3, DNAJC6, EGLN2, TSPAN12, PIERCE1, COPZ1, IL3RA, NUDT22, NLGN2, DCAF4, STAG2,
MAN2C1, RXRG, UGT1A1, FAM199X, ACOX2, AKR1D1, SLC12A7, LIMS1, E4F1, TIGD3, MAP2K3, C10orf62, SNX5, TBC1D2, VEGFB, LRRC37B, ZNF587, TRBV4-2, TDRD1, VBP1, WDR81, HOXA1, OCEL1, LILRA2, GABRG1,
HCN1, ADAMTS16, SCAF1, ACADM, ST8SIA4, DIMT1, VHL, STX16, ROPN1L, HACD1, NUP88, PRKCD, SNX2, RGS4, MZT1, CAPN6, TES, OTUD7A, MPP3, RAET1L, GRIN3A, KIF1B, RNLS, TRAPPC4, C9orf40,
TAF4, ZSCAN9, GANAB, WASHC5, CYB5B, SLC39A8, TMEM106B, NPHP1, ANKRD11, LOX, MTA3, DGKZ, CIART, PIM2, KPNA4, SEBOX, GLRB, TM6SF1, ZNF236, CPO, SDCBP2, SIRT2, SEMA4D, BLTP3A, MNMIP1,
SETDB1, RNASE2, SLC1A7, MRPS27, RPS17, XKR6, RALB, TLDC2, SLC16A8, AGO1, TRIM9, OCIAD1, FEN1, NDUFS4, RSU1, SLC41A1, CT55, PPARD, FBXO5, CDKN1A, DDOST, ATOSA, LIN7A, STXBP4, TNFRSF4,
TBC1D1, KCNJ11, H2AC11, DBNL, RAP1GAP2, HINT1, ENTPD3, ETFBKMT, ASIC4, GALNT2, LSM4, CAPN5, FSBP, PRSS41, MXRA5, CABIN1, HPR, TEX15, GNPNAT1, TDRKH, PLXND1, DNAAF6, OMP, ITGAX, SAMD5,
BMP8B, EMC10, ELF4, SYT17, DNTTIP1, PUS3, PMF1, PNPLA4, CCDC71L, FBXO17, MCPH1, PRR5, FKBP2, LPP, ERICH6B, DHX16, ZCCHC24, KRTAP1-1, IGLV2-8, NKRF, KLK2, FIG4, BAX, PEX11A, C10orf90,
H1-3, TENT5D, IER5, FYCO1, MPRIP, CALCB, NPAS2, CERS2, ROMO1, FTL, MRPL17, CHST4, TNFRSF19, SUCLG2, COX6C, SLC12A3, TMEM256-PLSCR3, AKT3, BICD2, SSPOP, PPP2R3B, SLC34A1, ZNF780A, ZNF75A, PNMA2,
USP11, MAML1, SHKBP1, SEPHS1, LOC102723971, NTRK2, PPIG, REEP2, NEDD4L, CLEC4C, TASP1, DIS3L, SLC17A9, SYNRG, CCDC190, RFESD, FKRP, ZNF202, YBX2, DNA2, LY6H, PHF13, MAN1A1, ZNF577, ZNF772,
FANCI, PRDM5, EDF1, TMED1, NUDCD3, SMUG1, ZNF322, RNF24, FIMP1, BBOX1, FANK1, SYP, RNASE4, PODNL1, AOX1, HMGN2, GPX4, BSDC1, SLC7A9, SPAG7, ATF7, RAB12, MAP1LC3B2, ZWINT, INS-IGF2,
LRCOL1, ANO3, ITLN2, NDUFC2-KCTD14, BTBD6, FBXW8, GRIPAP1, C14orf132, IL17REL, RPH3AL, PXYLP1, VSIG2, SLC8B1, APCDD1, NPR1, LIPC, ZNF275, USF3, CDK12, PET117, CFL1, TTYH3, PRSS48, ATP5PF, MVK,
LRRC3, CREG1, ANKRD44, FAM194C, HHLA1, WASL, ALG13, KCTD2, TRIM34, ARHGEF16, AAR2, CREB3L3, SCGB1D1, APPL2, ALKBH2, SYT16, METTL25, ICAM4, AUH, ENAM, RAPGEF2, CYP4F3, C17orf67, CIBAR2, CHKB-CPT1B,
SYT12, EFNB3, FAM110B, B4GALT5, SOCS5, IL24, EXTL3, BIK, PELO, SPEM1, ANAPC2, CRACR2A, TCF21, GYS1, FMNL2, PRPF40B, EPX, TMEM9, FAP, ZSCAN12, DHDDS, DSN1, C10orf67, HOXA9, ZNF564,
TREH, NOSTRIN, ITGA9, ARNT2, NUP153, SCN8A, CDH17, ZNF431, UBE2D4, CLEC2L, MAPK10, GRK2, DNAJC7, ZNF888, CD93, GEMIN2, KCNC2, FHIP1A, CYP4F11, SLC50A1, BIRC6, GLG1, KCNA6, CPNE8, KCTD21,
CST1, NR3C1, CDCA4, STK3, GIMAP8, TPRX1, GABRD, NRIP1, PROX1, TMEM179B, GOLGA8A, ST6GALNAC2, KIF26A, EIF2D, CPM, CES1, TMCO5A, C1S, SCN4A, DNAJC17, BAG6, TEX12, TP53AIP1, ABCC6, ZNF354A,
CBLN3, SUMO1, THAP10, SFTPB, KRT23, ATG4A, RAB11B, WWP1, TMEM161B, PROS1, TIMM8A, ORC1, SPIN2B, SNAPIN, DHRS12, NKX6-1, CCDC175, FGFR4, SH3RF2, TOPORS, RPL24, MED11, ZNF268, ADGRA2, GJB3,
RFX8, MCU, VSTM2L, CNTN5, WDR6, ASCL1, PRR15L, MB, WIPF1, RYBP, GORASP1, RPL8, IAH1, TLE3, RPRD2, AMOTL1, USP28, NHS, C15orf40, RPL34, TP73, GNPTG, SULT1A2, TNC, DNAJC3,
SRFBP1, LEMD2, BTBD17, IGHM, CAV1, NAALAD2, ORC5, DIP2B, SMDT1, DYM, DAD1, DRG1, RIC3, RITA1, CAMK4, GALNT12, PDAP1, FHDC1, PRMT6, ZNF546, HNRNPA1, SENP5, ZFHX3, RNF150, SLC1A4,
SLC2A10, CNIH4, ABCC2, IRAK3, TRAJ37, YTHDF3, TAC3, PTPN7, HMGCLL1, FUT9, JPT2, PDIA6, C11orf16, SLC35D1, CDC27, POLR1F, SPPL2B, KCND2, TBL2, FAM135A, WTIP, IFT140, UTP25, NEUROD1, SSR1,
SLC35D3, AKAP11, NAPA, SLC2A14, SLC18A2, DRAXIN, ALDH5A1, ALX1, RPS15, AP3M2, UBTD1, CNPY2, CEBPZ, LY6G5C, LTB4R2, TPRN, GDF5-AS1, CDR2L, HROB, SPPL3, FBL, GPN2, ABCC10, ABCB9, ACSBG1,
APOOL, ART3, MEP1A, GATAD2A, NAA30, CLN5, CCDC12, ADAM30, NUP42, ZSWIM3, SUPT4H1, MYO1E, PNOC, USP9X, MAP3K5, TMEM154, RAB21, FAM222B, RSPH3, F9, MRPL19, LEMD3, ADAMTS12, DPY19L1, STARD8,
MRM3, BORCS5, ZNF443, PRPF19, VSTM4, ZNF92, WNT7A, ZNF83, LENG1, TK1, HMGA1, NOVA1, ZNF473, TAX1BP1, FAM89B, TMEM9B, CEP295, TMEM129, HDAC2, GPR55, MTHFS, FGF21, CD6, PIGT, DNAH11,
ZFYVE27, NREP, OPCML, FBRSL1, GALNT11, SH3BP2, TSN, LAPTM4B, ONECUT2, SPINDOC, CHRNA6, SUCLA2, TPM4, INTS7, MT1M, SLC10A7, NETO1, KIF15, FUT1, PNLDC1, TMEM97, ACAP3, STAT3, PCBP1, ARID2,
ROBO2, SPOPL, APLN, SH3GL1, EIF6, NUP188, CEPT1, TAB3, CHSY1, RGL1, RNF170, CRNKL1, MFF, DIP2C, ATG16L1, PANK2, SGSM3, RNPC3, COPS8, PYM1, NCDN, MAGEB1, CAVIN2, C7orf25, SCYL1,
RASD2, SLC46A1, ZNF563, NKX2-4, SMPD4, PDIA3, PDE4B, CEP250, TPP1, SLC16A10, ONECUT3, QRICH2, PTPRA, RMDN1, CLK1, GGPS1, SCNM1, TSPAN7, MICU2, MMP12, WIPI1, CTIF, PIAS3, FGR, FXR1,
RAD18, DNAJC12, TAX1BP3, ATL2, KRTCAP3, LRRC8C, USP36, ZNHIT2, CHMP6, ZSCAN26, ZYG11A, SH3D19, FXYD7, SLC35F1, LTB4R, TSPAN15, MYO18A, RAX, WAS, ZMYND11, GGA1, HSPB8, PORCN, SYNE2, FUT4,
NDUFAF1, NR0B1, RHCE, PIGL, ZBTB1, NUBPL, SOX15, ARAP1, FTSJ3, N4BP2L1, LRFN5, DERL3, CD226, BANP, NDUFA6, TMEFF2, ULBP3, BEND5, TMX4, METTL4, ATP2A3, PLA2G4B, C1orf94, ZFPL1, TMPRSS9,
NCBP2, RCN1, NKX2-5, MRPL22, SLC2A8, UBL4A, GLYATL1, CCSER2, TMEM8B, FANCG, CIC, PLCB4, PARPBP, TMEM145, GUK1, EIF4A2, ACO2, RNF144B, NFX1, ZBTB20, LOXL4, SLC22A31, GPR15, ZNG1A, PPP2R5B,
ZHX1, STK17A, EIF3F, RASGRP2, C9orf50, ABCF3, GOLGA1, LUC7L, KRTAP2-3, NES, DNAJC22, AXL, TBXAS1, ZFHX2, PLEKHA5, CCDC187, HYKK, ASPM, CLP1, ZNF354C, ADAT1, SFXN4, PHKB, ZIC1, MPG,
TSPYL2, IFNAR2, NAIF1, UCHL3, CDK5, ATG5, UBE2T, DAB2, RPL36A-HNRNPH2, RPS20, GCC1, CDK14, VCL, GCH1, IZUMO1, MOGAT2, PHF12, REM2, CALB2, SNAI1, TBCB, CPNE1, SYT2, CCDC9, TRIM26,
ERP44, AURKAIP1, DET1, KHDRBS1, MLYCD, MYO1B, CPSF3, ZNF19, CFAP74, ARHGEF35, NIP7, C18orf32, GJA8, ZNF513, DIO2, ZNF641, GCN1, INPP5B, ATG16L2, NFKBIA, UNC5B, JAM3, SPACA5, SPATA32, HHEX,
ABHD14A-ACY1, RGS11, IQSEC3, AP3B1, DYNLT3, SVIL, TFAM, AP1AR, RNF113A, XPO5, FAM181A, PHF21A, SLC10A4, MDH1, HPS6, TNRC6C, INTS4, IL10, HAUS1, TMED7, IFT172, GDPGP1, HSPA2, SMURF1, CYTH2,
ZFP37, GH2, TXNDC5, ECT2L, MRPL58, DBNDD1, TMEM14B, LLGL2, RBM10, ADGRE2, WDSUB1, SLC25A4, GSS, APOE, EDC3, MAPKAPK2, B3GALT5, EDA2R, NAA10, HHIP, GADD45G, TDRD7, DDRGK1, ZSWIM7, SETD7,
AKAP14, N4BP3, SHISA8, MALRD1, COL4A3, TRANK1, ACTL6B, SLFN12L, ADIPOR1, ZNF135, VRK3, EOMES, TMEM121B, DDIT4L, CDK11A, WDFY2, GRIK5, XIRP1, TYROBP, ERF, BCKDHB, RNF166, IGSF8, RGS8, HERPUD2,
RAB5C, TCEA2, SLC35F4, MYO10, LRCH2, TCEAL1, CRAMP1, PPP1R9A, MVD, PRELID3B, PPP2R1A, TEX14, DPPA5, LYVE1, SNN, SOX6, CTDSP2, ZDHHC18, ACVR1C, TLR6, CAMLG, SAMD15, DAO, RFC5, CCNJL,
TFB1M, AXIN1, COX19, HFM1, RTKN2, GRPEL2, SCG5, NADK, PNRC2, NHERF2, DRD2, TLX1, ENKD1, SIRT7, FBXO47, TAF9, GNL2, MBOAT7, PSMB8, MEP1B, DNAJB12, SCARA3, PSMG2, RMND5A, ZNF326,
SPATA3, KDM8, BAK1, SACS, MINDY2, EDEM3, KARS1, TTC32, ZNF570, EFNA2, BBS5, KCNJ14, SEMA5A, PAX5, CCND2, LETM2, MRPL40, USPL1, CTNND2, MYO3A, SLC22A10, TMEM223, VPS37D, WDCP, PTGFRN,
TMEM212, RPL21, HPF1, PLP2, PPP2R3C, EPS8L3, STRAP, OPRK1, HEMK2, ZNF774, TMEM209, PTGES3L, SMARCD1, ADAM12, DHRS9, ABI3BP, FZD1, ZNF18, GLA, ATP1B3, ADGRE1, UBE2Q2P16, KRABD5, SERTAD1, SRP9,
GCSAM, SOX18, TEKTIP1, DENND4B, OR10X1, TSNAX-DISC1, HTR1B, CYP1A1, DNAJB1, NEIL3, HIF1AN, SLX4, DPYSL5, PLPP3, EFCAB12, ATP2A1, SLC51B, KCNK2, FOXC1, ZNF837, CRELD2, OXT, CARMIL3, CH25H, CCDC92,
SFR1, ZNF225, CFAP276, RPS5, C1orf54, GSTM4, PDZD8, PRCD, CCM2L, FBXL2, CLTCL1, CCT5, KLF3, IPO4, UBXN10, ZBTB33, TMEM260, CAPN11, RAB6B, FZD7, TOR1B, SIGLEC12, CD68, PTPN1, CMTR2,
BACH2, TFE3, OSBP2, LHX3, GDF9, PEAR1, SLC5A2, TTLL4, RPS6KL1, POU4F1, SNAPC3, CXCL5, TLX3, SH2B2, C5orf15, CLPX, ISLR2, ARHGEF2, VGF, OTUD1, THOC1, GUSB, MED25, BRK1, SPTY2D1,
DOT1L, TMED9, ZNF35, TTC24, DAPL1, PTTG1IP, SAT1, CFAP96, LOC730098, LAMP3, SCNN1G, CCDC116, B3GNT5, FOXRED1, MRRF, KRTAP5-1, WFIKKN1, SLC38A10, PRKACB, ZNF41, ZNF627, USE1, UBAP2, COL6A2, IMPA1,
B3GAT1, DMRT2, LMAN1L, ADAMTSL5, TMPRSS3, INTS15, RPL38, TXNL1, DMPK, IRAG2, MUC20, HEPACAM, ARSG, DIAPH3, VWDE, RRM2B, REEP1, FTCD, GNAI1, VPS11, BPI, TTC17, ABHD2, GPR83, PHLDB2,
MTMR12, DCAF4L2, NEBL, ZNF7, PRMT7, BIRC2, CDKN3, FAM217B, DDX56, IL13, TOPBP1, SEC61A2, FGF22, MICOS10, TIPARP, FUT8, LARP1B, TMEM131, GINS4, PIKFYVE, ZCCHC17, DND1, ESCO1, MANBAL, ZNF470,
ZFP3, KHNYN, PPARGC1A, ANTKMT, SMARCE1, CLDND1, SMOX, RDX, DCX, PTMA, AKAP1, ACBD5, SLC2A12, EXOC2, KANK1, FRK, ARL2BP, SLC25A53, PCNP, TMEM167A, KRABD3, CLPTM1L, RECQL, MRPL42, FAM220A,
SHARPIN, PRKCSH, TIMM23B, NXPH1, WASHC4, ARMC6, VPS28, PNMA8A, DDN, PRM2, CIAO2B, FAM9B, FGFR1OP2, PURA, TXLNA, LEPR, TEX264, SMC1A, INTS3, IFFO2, IGF1, RNF17, PHF1, MOB3B, NBR1,
STAR, ENTPD8, ABHD18, RASSF5, C5orf22, CAMK2B, XAB2, G3BP2, RGS3, METTL14, CTPS1, PIK3CB, ALOX15, SFSWAP, PAK6, PGCKA1, UBE2F, RBFOX1, ARRB1, RNASEL, MAP1LC3B, NCOR2, CDC45, AHSG, CLDN12,
DNAI1, FCN3, GPN1, PIGN, NIT2, PRAF2, IZUMO4, MAMDC4, INTS5, ZBTB10, TOX3, TRIM17, ZP3, F5, KLHL22, LMTK3, FCF1, BCAM, CLDN2, AGFG2, CLOCK, H2BC13, BPNT1, BCAT1, CDO1,
CUL4B, AP3B2, SMAD7, BTBD16, ARNT, ZNF180, NUDT12, CTSZ, ANAPC13, NIPAL2, SDR42E1, SCIMP, SPSB3, MOAP1, CALR3, ALDH3A2, RELB, EP300, DHRS13, AIRIM, CCDC186, PRSS22, TNFRSF13C, PLEKHA8, VMA12,
CKAP2, ITPR1, RAB1B, USP47, KCNS1, DDAH2, MUL1, RGR, RAB24, PCMTD2, RSPH10B2, ZNF84, CASR, IRAK1BP1, CERKL, CCDC166, ZNF584, KCTD15, SUPT16H, P2RY11, ZC3HAV1L, POLD1, SART1, TNFRSF6B, WNT5A,
SNAP47, DISC1, KLHL40, SPACA9, PDE4DIP, IFNLR1, FNDC3B, GTPBP4, KRTAP12-3, FOLR3, TMEM177, ARTN, THRB, MRPL39, CD82, IL12RB1, STK24, MLXIPL, GNL3, SUZ12, MYCN, PICALM, CD300C, LRRC40, ARMH1,
MGAT4D, TXNDC11, UBE2J1, FPR1, GRK5, WDR24, RORA, HOXA2, MYB, ARB2A, CPSF1, A4GALT, SLC25A47, OSCP1, TOR3A, FAM181B, ALDH1L2, LMTK2, MSX1, RENBP, SRSF1, PDGFC, KHDC1L, MGST2, C1orf56,
ZBTB2, GBF1, BRWD1, TMEM50A, SMG8, HOXB7, DLX6, KPNA1, JTB, CTSE, MTRR, TPMT, MAN1A2, DIP2C-AS1, IL11RA, TRAF3IP3, RNF25, RGS16, TGIF1, DCUN1D5, IMP4, SLC39A14, GSDMD, PLXNB3, MACC1,
OLIG2, ARHGAP35, SLC39A6, SIDT2, RGSL1, RAB33B, ZNF283, HNRNPUL2, MDN1, VSTM2B, NKAPL, NFKBIE, ARSD, PSMC3, CCN1, ISCA2, FEZ2, RSPH14, KLHDC9, IL31, NCAPH, PDE2A, GPRC5B, NRXN2, CEP76,
ZNF430, ZPR1, TULP2, GGT1, GPHRB, NPFFR2, BIN2, PNN, TCFL5, GRK1, ACMSD, TENM3, FGF10, ATP6AP2, ITGAM, PROKR2, CCDC120, MBNL1, CDH9, TMBIM1, MUC4, DHRS7B, CLIC1, SMIM29, CCDC28B,
UNC13D, PLEKHG4, RBM4B, CTDP1, PLXNA3, KLHL27, C8orf88, SFXN1, C4orf51, SPATA24, PTPN4, KLHL7, SNX3, EXOC1L, CHST2, SLC66A2, MT3, XBP1, ZFP2, UQCRB, SLC67A2, ELK3, MEIOB, ZC3H7A, FUT3,
KCNA2, ARL14EPL, IFI27L1, FDXACB1, RRAGB, VPS35, ASGR2, PPP1R3C, UROS, GRK3, FIP1L1, MAP3K11, PYGO2, PTER, LSM11, CYTH1, TWSG1, C1orf198, MMAA, TM2D1, ESYT3, ITLN1, MAGEL2, RPAP1, ZHX3,
GEMIN6, SNAPC4, HINFP, OTOP3, PLLP, FRY, RPL17, UGT1A5, NME6, GLB1L2, TMEM127, USP14, DLX5, GJC3, SP8, SUN2, AP2S1, NKX2-3, STRA6, CDC23, UQCRC1, RGS14, BMP1, ZNF792, MLLT3,
SOCS3, TUBA1C, EEA1, ZNF483, LTBR, ERO1B, FIBIN, CELF3, ADARB1, PPIE, POLR3A, CLIP2, LRSAM1, CYFIP1, MAPK8IP2, SLC39A2, SEC24A, ITK, SLX4IP, COMMD7, SDAD1, MANF, RCC2, TRAV13-2, KLK5,
MST1, CAMK2N2, CFAP45, B4GALT3, ITGB1, HABP4, ICAM5, C1QTNF8, C1QTNF9, CFAP61, SLC22A4, SGCB, MGRN1, SMCR8, SFT2D2, CCDC3, DYNC1H1, TRIM46, ANKRD30B, CHD1L, TBCD, ATP2A2, CISD3, CGB7, RXRB,
KCNMB4, HES6, LGR4, MRPL50, NT5DC3, ITGAE, SEC16B, ZSCAN29, PCDH1, ADAMTSL2, IPPK, CADM4, FAM240A, RALGPS1, CINP, POR, GINM1, ESYT1, GNPTAB, RPL4, LDB1, PERP, ZNF93, PRRC1, ID2,
U2AF2, ACSM2B, MED23, UCP2, IGLV3-21, GNAL, SMARCC1, TXK, CCDC88C, UBE2S, CTCF, SLC29A3, HERPUD1, CCDC13, TRIM52, C16orf95, LRRN4, GBP1, TMEM87A, ORM1, PLA2G4C, PASK, AKR1A1, CEMIP2, FZD5,
KLF5, TMEM61, KCNT1, FGFR2, SLC66A1LP, ZDHHC13, ALPK1, CCDC146, HS3ST2, TRAK1, TYW1, SCPEP1, PRMT2IP, FAM110C, ACKR3, GFRA3, ACIN1, ASCL2, SEMA3B, DHX36, SUPT5H, GPRIN2, ZNF714, COG3, POTEH,
TSPAN1, EFCAB13, USP15, LAG3, CLDN11, KRTAP10-9, ATP7B, RANBP10, NCOA1, ZNF114, FAM174C, DEGS2, ZSCAN5B, SP2, DMAC2, TNPO1, TXNRD1, LYRM7, CFAP57, DVL3, NMB, TCF23, TCAIM, MCM10, AKAP12,
IRF6, APOM, PPP6R2, RELN, ZFTRAF1, PPIH, PTPRF, HDAC6, TIMM8B, KIF1A, RBM45, C1orf232, SHISA2, ERI3, ANKRD36B, BET1, ZAP70, GOLGA7B, SLC17A5, MUC17, NADSYN1, ATF6, MBIP, PA2G4, COL9A1,
ABTB3, POMC, STK16, NUPR2, ARMC12, EIF3G, ZNF253, RNF151, PRAME, POLR2A, ASXL3, CD99L2, LBX2, SYT15, CHGB, DDX39A, P2RY10, GDAP1, MARVELD2, NANP, POLR3K, POGLUT3, SNTG2, RNF11, BET1L,
ZXDC, NALF2, NEDD4, MICAL2, FKBP1B, ZNF692, CSPG4, ODR4, SRPK3, UNC50, RASGEF1C, EIF2S1, IRF8, RIMS3, MRPL2, KCNC4, TRIM56, ECSIT, USP54, IGDCC3, ANXA8L1, MIS18A, TMPRSS11E, MOCS2, VWA2,
ESCO2, BTBD9, PLCXD3, VSX1, IRS1, PRRG1, ATP6V0E2, PIGY, HAO2, TOP3B, UIMC1, SAFB2, SCG3, IRF5, PLK3, PRSS36, ARHGEF37, USP9Y, TMEM268, HS2ST1, P2RY6, SAC3D1, CRIP2, C10orf55, KLHL26,
BST1, GCDH, ZNF233, CEP19, MISO1, BYSL, MRPL43, ODAD1, THAP11, SHISA4, TRIP4, DRGX, IGLV2-33, PARP8, MPC2, STAT5B, GLO1, ZZZ3, DHRSX, DAPK2, BCAT2, TSNARE1, ACACA, ZKSCAN8, MARK3,
ATP4A, SRD5A3, MRPL27, MYLK, NIBAN1, AHSA1, PARP1, VMA22, POPDC3, EXOC6, SSPN, HLTF, FARP2, CYSTM1, PLEKHN1, CPS1, MIEN1, FXYD5, CD70, GSPT2, DPP9, ADORA1, PNRC1, HIPK3, BRCA1,
GOLGA4, CDC37, SNF8, ITGA5, IKBKE, ZAR1, NAPEPLD, TMEM131L, ALKBH1, STAB1, KRTAP5-5, NKAIN2, FRMD6, TBC1D15, ESS2, FOXB2, FAM161B, NUDT4B, ADCY3, GARIN5A, PAX1, EPHX1, MYO1C, TBC1D9, GABRQ,
CFAP119, ESRRA, CCDC40, GNLY, C1orf35, SDF2, TNS3, GP6, RPS6KB1, FAM3A, TCERG1L, LAMTOR4, SLC22A25, PLCH2, UBE2B, NPEPL1, PTGS2, IDE, ISG20L2, SEPTIN5, GPSM2, CDH2, SBK3, MRPS9, CELSR2,
ARHGEF3, POLR2F, CCDC124, SLC22A15, EIF5, ZNF680, ZFP90, CHRNB1, MRM2, C6, SV2B, PCDHA12, GNB1L, ROBO3, NFIC, IFT43, TLR4, C1GALT1C1L, NEK6, MB21D2, DEXI, MPPE1, EEF1G, SREK1, HPS3,
BSN, SURF4, SETDB2, NEK5, DBX2, DENND4A, KIF21A, GGNBP2, TTLL13, CACNA2D2, CRLF3, SS18L2, ARL16, ERRFI1, KRABD2, GRM6, PNP, CCNH, HSPD1, LSM14A, ABCA5, CD69, CIPC, HOXB9, TMEM217,
SQOR, KRT78, GPLD1, RASSF10, IKZF5, PSKH1, TRIP13, MTNR1A, NUDT2, MED1, ZNF432, CCDC152, ANG, PVR, RMP64, PIH1D2, HEXA, CNGB1, BCCIP, CDC6, TPRKB, SOX17, PLEKHM2, GADD45GIP1, GLP1R,
INMT, LYRM1, GPR161, PNMA3, GRM3, ZFP36L2, SLC43A3, PROM1, MTARC2, SLC35D4, NGDN, AP1S2, LAMB1, PPP1R8, ITCH, CNP, NXPH3, SH3GLB1, PNMA5, FKTN, SNAPC2, LITAFD, FAM241A, ACOXL, PDCD1LG2,
MIPOL1, DNAH17, DDX47, FOXA2, CXCL12, CARNMT1, SYT6, ALAD, SLC35A2, CCDC14, SAMD14, DUOX2, TMPRSS4, CIMIP2C, SLC4A7, ZNF214, LGALS1, NAGLU, LRRC58, HOATZ, EIF5A, JRK, ALKBH8, SH3BGR, SREK1IP1,
SLC25A38, SLC38A4, MED12, ZFAND5, NEFL, ST3GAL2, NEDD1, ANKRD18B, ALG11, GPR37, ACADVL, MRPS7, TFAP2B, PPTC7, TMEM42, SGK2, COMTD1, ARL6, IFT46, FIBP, MAPK3, ANKRD13D, CCNP, SLC38A9, RIOK2,
TMEM106A, CAMK1, PPP1R1B, PI4K2B, ARSF, CTNNB1, NSUN7, NFYC, ARF3, MS4A7, TMEM59, CFAP54, HSPB2-C11orf52, TRPM2, YEATS4, SOWAHC, FNTA, BAG1, NAF1, PELI1, BTNL9, CYRIA, PRR5L, WDR72, PRAM1,
CALHM6, PTHLH, LAPTM4A, CASP6, ZNF878, RRAD, MGA, DVL1, FAM13C, ZBTB9, EIF4E, RUNX2, CGB1, SLC22A11, TBL1Y, PCDHA2, CARMIL2, MIP, TM4SF5, C19orf38, CTR9, IGFBP3, LOC402624, CACNG8, SPI1,
BARX2, ZNF518A, NFAM1, RECQL5, MAGEE1, NLRC5, TSTD2, CFAP65, MORC2, COL1A1, PTPMT1, VAV3, IGSF21, NT5DC2, PCCB, TUBB3, GPC5, NHSL2, CLIC4, LAMA4, NFRKB, CPSF2, TBC1D20, SNX12, XYLT1,
ATAT1, MRPS18A, CDH13, MRTFB, SEPHS2, FNIP1, ENPP4, STAG1, POMT2, C7orf57, HMGA2, MAF, KLHL30, SEC22A, BFSP1, SEL1L, HGF, TEX22, GUF1, TLE6, C9orf72, TEX54, HMGXB4, EFEMP1, DNAJC27,
CENPU, ACTG2, TDP1, KIF25, HIBADH, CLDN10, METTL13, APC, MS4A13, FBXO15, ZACN, RAB5IF, TBC1D22B, ECH1, MYOCD, SENP3, USP37, ARF5, PRRT4, CCN4, IFT70B, GBX1, PIGM, SRBD1, RAB11FIP3,
USP42, UBE2N, CDH16, PLSCR2, ASIC3, HPSE2, TMEM269, LYSMD3, SYN3, SPAG9, NUP58, MRPL51, BLM, TMEM219, TRIM13, CAPN1, DYNC2I1, MINDY3, GSE1, PRPF8, ZNF554, HLA-C, GPR87, ZFR2, NEXMIF,
ASMTL, STAU1, WDR47, CD300H, TAPBP, CCDC88A, PIK3R4, RTN1, RGS22, POLR2J, C3AR1, ORMDL3, ZNF79, KANK3, DENND4C, ITIH2, TECR, FAF1, SRRM2, SEC14L3, SH3BP1, LRRC41, ISLR, SYMPK, ASPA,
PACS2, USP49, NPC2, CCL25, ZNF799, AMN1, GAL3ST3, FTCDNL1, CIRBP, LCE1E, CLINT1, SLC25A33, NT5C3A, ZIK1, IFI30, SPDYA, KIF7, H2BC17, CARINH, SLC30A5, ESRP2, MRPS6, BORCS6, LIG4, CLVS2,
TANC1, PLAG1, CPLX1, ANKRD65, JMY, ZNF320, DYSF, FBXL6, MAP3K13, SH2D3A, SCARB1, NOXO1, RPL5, FPGT, NPR3, ZNF286A, ACTN1, JPT1, C2CD5, NLRP14, FRS2, FAM120A2P, SLC43A2, PPP1CC, FOS,
PABPC1, GJC2, ZDHHC11, EXOSC5, INCENP, CLK3, TFF3, CERCAM, ANKRD31, EDNRA, ZNRF1, GTPBP1, PSMB2, NUDT1, H2AX, PKD2, PCDHA4, PLAGL2, FMO5, MMP23B, DERL1, APOBEC3H, TMEM185A, GJA3, GPR75,
KRTAP5-10, CRY1, ZFP91, TIGD2, LONP1, PTGER1, TCF25, ZNF500, ZFHX4, TEPSIN, NUCLEOLIN, TK2, NTS, VIPR2, SFTA3, ZBTB37, TLR5, TSLIG2, RALGDS, RGMA, TOMM40L, RRAGD, CASS4, ADGRG3, LRRIQ3,
BHLHE22, STX10, FAM204A, MNDA, ATP10D, DDIT4, ACP1, IFI27L2, CKAP2L, MPHOSPH10, GADD45B, ZBED3, CROCC2, DCLRE1A, SMS, PCDHGA11, SELENOP, TEKT2, SCMH1, TAF1A, PLOD2, TTYH2, SLCO4C1, RNF14, TOMM40,
SCN2A, ZNF91, ID3, IKZF1, ATP6V1G1, CRCP, OTOP2, KRT17, ANKRD34B, PKDCC, CBX4, PTPRK, MAP2K2, ABHD15, STAMBP, CATSPER1, TNRC18, SPTLC3, SPIRE2, MAGIX, MOCS3, STIP1, KLRK1, PEX11G, PRKCZ,
LRRC45, KIAA1671, CUL4A, RANBP6, MROH8, IFITM5, LOC440313, ZBTB38, RBM24, ATM, GLOD5, FAM241B, ZKSCAN4, SVEP1, TRBV9, LPCAT4, FGD3, RPLP1, NECTIN3, CA5A, GYG1, CCNT1, DOCK8, ACVR2B, DIS3,
GIMAP2, RPL26L1, CSKMT, GPBP1, SENP8, MRGPRX2, TEFM, ABCA8, PRELID1, FOXD3, MMP26, ETV4, BCL7B, TAF10, MKKS, OGT, B3GALNT2, ARL4A, NRBF2, HMGN4, FAM162A, RNF212, ITIH4, P3R3URF-PIK3R3, TYK2,
RBP5, EXOSC1, PTPN18, RAB42, C3orf86P, POU2AF3, MCM8, DPYSL2, RPS27A, ERCC3, C19orf53, YAP1, TSPEAR, ZDHHC7, CTTNBP2, NR0B2, DNASE2B, RNF122, ZNF574, HAS3, MT1A, CD79A, CNTFR, SCGB3A1, PON1,
KLHL28, BRIX1, PILRA, YPEL5, TGFBR2, AIF1L, POU2F3, TAOK1, MBNL2, TTC3, ST13, RPL39, USF1, POLN, PRADC1, ZNF277, MIIP, PSME3, GPR176, PDIA5, MAIP1, RORC, MT-ND1, NONO, CACNG6,
EIF3E, ADGRF2P, LRRC75B, LACTB2, SLC11A1, ABHD8, DIABLO, ELAC2, BCOR, TMEM201, DNMBP, UPF3B, FOXL2, MC1R, CCR3, KCP, C1QA, BTG4, RBM28, PYY, DGKQ, C8orf34, C20orf204, BLNK, ZNF587B,
UGT2A3, TAF13, ANKRD36, UTP3, TNFRSF18, CATSPERT, BUB3, HMCES, BLOC1S5, NR1D2, RAVER1, LTB, NIPAL4, BUD13, TRO, HNRNPC, TRIP11, TCEANC, GINS2, PTPN12, PRR23A, CRISP1, NR2F2, MVB12A, TOMM22,
MEAK7, ZNF189, PTBP2, CCNQ, MAPKAPK3, GRAP2, DLK2, SEC14L2, RMC1, MPDZ, ZBTB34, IFT54, COL7A1, IRX2-DT, HMOX2, MAP3K20, DACT3, PLPBP, RUNX3, VPS13C, PSMB9, NOP16, SPC24, ATAD5, IDS

Transcription factor: SP1 (Sp1 transcription factor)
